microRNA set: positive regulation of natural killer cell mediated cytotoxicity (GO:0045954)
Species: Mus musculus
Database: miEAA, GO Annotations indirect mature

microRNAs (50):
- mmu-miR-200a-3p
- mmu-miR-692
- mmu-miR-188-5p
- mmu-miR-181c-5p
- mmu-miR-342-3p
- mmu-miR-297b-5p
- mmu-miR-1195
- mmu-miR-15a-5p
- mmu-miR-19b-3p
- mmu-miR-16-5p
- mmu-miR-741-3p
- mmu-miR-758-3p
- mmu-miR-7b-5p
- mmu-miR-290a-5p
- mmu-miR-3968
- mmu-miR-141-3p
- mmu-miR-185-5p
- mmu-miR-3473c
- mmu-miR-3103-3p
- mmu-miR-301b-3p
- mmu-miR-5100
- mmu-miR-126a-5p
- mmu-miR-24-3p
- mmu-miR-1958
- mmu-miR-292a-5p
- mmu-miR-17-5p
- mmu-miR-181a-5p
- mmu-miR-181d-5p
- mmu-miR-466f-3p
- mmu-miR-5104
- mmu-miR-684
- mmu-miR-3473a
- mmu-miR-669d-5p
- mmu-miR-3089-5p
- mmu-miR-3087-3p
- mmu-miR-3106-5p
- mmu-miR-713
- mmu-miR-199b-3p
- mmu-miR-297c-5p
- mmu-miR-882
- mmu-miR-204-5p
- mmu-miR-135a-2-3p
- mmu-miR-297a-5p
- mmu-miR-9-5p
- mmu-miR-218-5p
- mmu-miR-34b-5p
- mmu-miR-1927
- mmu-miR-181b-5p
- mmu-miR-211-5p
- mmu-miR-199a-3p
